Organism: Homo sapiens
Source: ChEA3 tissue library, prostate
Content: genes co-expressed with the factor in samples of this tissue

Co-expressed genes (300):
ZNF222, NUBP1, BFSP1, PRR29, COX7A2, PSME1, SNRPD2, DYRK4, RNFT1, NOP10, PSMB7, LRRC23, RP11-762I7.5, INTS9, INTS14, PTS, MSANTD3-TMEFF1, MAT2B, SIRAL1, ZNF143, CIAPIN1, AC084219.2, NPAS1, TRAPPC1, CHURC1-FNTB,
POP5, DNAAF11, CUTC, ODAD4, RAET1K, AC111155.1, MRPS22, SAE1, C1GALT1C1, PARD6A, RPL7P47, WASHC3, RPL14P3, RP11-343C2.11, THYN1, ZNF622, ELP3, NTHL1, RBM34, TSNAXIP1, BTF3P10, MYL6, RP1-159M24.1, WDR25, RTF2,
PMS2P2, ECSCR, RP3-375P9.2, C17orf58, VIPAS39, NGDN, EIF3LP2, ZNF410, EIF1, TMEM258, RP11-1018J11.1, PSMB5, LAMTOR2, SGF29, NDUFV2, NSMCE1, AP000797.1, RPL17P26, PRIMPOL, DUS2, RP11-346C16.4, RPL31P63, SLC25A3, DRC10, FDPSP5,
GPX4, RP11-83J16.3, DCPS, CTB-47B8.1, ZNF833P, RP11-680H20.1, PIR, ATOX1, PPIAP15, AC002310.17, PSMC1P9, PROS2P, RPL35P9, NPM1P32, RPL21P67, PGDP1, SLC25A5P2, PMM1, RP11-745A24.2, BMS1P16, SPAG7, AC006386.1, AC012005.1, RP11-435F17.1, RPL7P38,
RPS3AP49, RPL35AP21, ATP5F1AP3, VDAC3, RPL21P2, SNCG, PRPSAP2, RPL34P27, EIF4A1P9, BCCIP, EIF1P3, RP11-1099M24.8, RPL7P24, NT5M, GAPDHP14, RPL21P4, RP11-114F3.2, RP11-84H6.1, RP11-307L3.2, RPL21P11, RP11-335F8.2, RPL7P49, RP11-3K16.1, LAP3P2, PSMA1,
AC008694.2, RPL7P59, RP11-30K9.1, TRAPPC2B, RIOK2, RPS6P25, RP11-16F15.2, RP1-228H13.1, RP11-941H19.2, AC016734.2, RP11-3D23.1, MAMSTR, AC002985.3, RPS27AP1, RP11-734J24.1, SETP4, RPSAP45, EIF3LP1, RPL15P2, RP1-249H1.3, HIKESHI, RP1-181J22.1, AP000357.4, GS1-21A4.2, ENKD1,
RPL36AP40, RPL7P12, SLC25A6P2, TOMM20P4, EIF4A2P4, HNRNPKP2, TRMT61B, RP11-467I20.3, ARPC3P5, RPL12P35, DCTN2, RPL23AP75, EGFL6, MRPL17, RP11-864G5.1, MYL12AP1, AP000281.1, ATP5MC2P4, UBE2M, RPLP0P7, HNRNPA1P23, CDPF1, RP11-606P2.1, PPIAP11, ARF4P1,
RP11-20O24.4, RPS15AP24, RP11-123J14.1, OR4C46, HAS1, SLN, VBP1, RP11-407P2.1, RP3-399J4.2, GAPDHP69, MMP1, RP11-715J22.1, RIT2, RPL7P44, TPT1P2, RPL12P39, RP11-166B14.1, RPL3P11, TUBBP9, SPINK4, RAB11AP1, RPL7P56, MPHOSPH6, RP11-336N8.3, MMRN1,
ST13P19, RPL15P20, HMGB1P29, KRT83, FTLP2, RP11-793I11.1, RPL7AP30, RPS26P54, UBA52P3, RP13-258O15.1, RPL9P18, YWHAZP2, ATG4A, HNRNPKP4, NT5C3AP1, ATP5PBP6, H3C9P, AURKC, RPL34P18, HSPA8P20, RPL23AP41, AC004692.5, FABP5P10, AC073072.7, RP11-255I10.1,
RP1-101K10.4, HMGB1P13, RP11-61K20.1, RP1-140J1.4, ZNF705B, RP11-9D8.1, RP11-193E15.4, RPL7P6, COX7A1, AKR1B1P7, RPS7P13, WI2-2334D6.1, RPL17P43, UBBP5, RP11-454P7.1, RP5-1009N12.1, CTD-2587H24.1, NDUFB4P12, BDH2P1, FTLP5, RP11-73B8.1, TMED1, RNF25, RPL21P119, TRAV8-5,
RP11-173E2.1, RPL11P5, FABP4, FTLP15, RPL17P2, RPL7P33, GUSBP8, HNRNPCP6, RPL21P132, RP11-129B9.1, KBTBD3, RPL23P2, C19orf38, MTCP1, RPL27AP8, CTD-2587H24.4, RPS2P4, RPS15AP38, BLVRB, TGDS, RP11-104G3.7, ZFP1, MAFIP, S100A6, MRPL39,
PSG9, BIRC7, RP1-273G13.2, AC068522.4, AMD1P2, RPS20P14, EVPLL, RPL7AP64, UBE2D3P1, RP11-613M5.2, GET3, CTD-2161E19.1, RP11-438P9.2, UQCR10, CIDEA, RP1-292B18.1, NPM1P31, CHCHD6, OR1L8, GAPDHP31, RPL7AP4, CTA-351J1.1, LGALS12, PSD, SAAL1

Transcription factor: ZNF77 (zinc finger protein 77)
